Organism: Homo sapiens
Source: DIANA-TarBase v9

Targets supported by CLASH (1):
- XBP1 (X-box binding protein 1)

Targets supported by HITS-CLIP (226):
RHOT1, MAP4K5, PDLIM3, TTC9C, RAB5A, COL8A1, PEX13, LOC128125822, STIL, KPNA3, CDC42BPA, EIF5, UBE2Z, MGAT2, ANK3, CSMD3, SLC71A1, CNOT2, ATP11C, MRRF, KATNA1, CUL3, MPDU1, FOXN3, RBM25,
ZDHHC13, MTF2, ZNF573, TSPAN3, HIF1A, PPP6R3, PRRC1, EHF, LRP1, ENSG00000285547, GALNT2, VAMP4, NIPBL, VLDLR, ARFGEF1, SP4, TTLL4, CCNT1, TFRC, GNPTAB, SMG9, KLHL11, SMARCA1, MACROD2, JADE1,
BLTP3B, PXN, PSMB4, MPDZ, FOXO1, MACF1, GPM6B, ENSG00000285953, PAK3, CTDSPL, MARCHF7, PRKAB2, EDEM3, TTLL7, NDFIP1, ZNF462, CDK12, SPIRE1, TTC1, SLAIN2, TBCCD1, PTP4A1, USP9X, HDAC8, DNAJC25,
CD44, PC, KLF3, NKX6-2, PTBP2, HPS3, TRPS1, LUC7L3, CDK13, MYB, SLC12A5, IDH3B, ARRDC3, CDH2, TRERF1, IREB2, XPO6, SLC36A4, PRP4K, FBXW7, UBE2E1, ZNF24, KMT5B, CHN1, PLPBP,
KLHL2, ENSG00000283761, TNFRSF21, TENT4B, CAMTA1, FH, VDAC3, ZFX, UBL7, HNRNPH2, RAB30, AP2A2, DTNB, HASPIN, KMT2A, CDV3, RBM12B, ATP2B1, FBXO30, TENT2, EHD3, BIRC6, SSBP1, TENM3, SRSF11,
ETV1, AP1G1, TAF15, PRKAR2B, PSD3, PIK3R4, AKT3, NUP98, CSDE1, CEP350, PPM1E, CEP41, CBX3, EPHA4, RGS7, SOS2, UBXN7, HSPA12A, SNX4, CTCF, TANC2, YWHAG, CASP2, ENSG00000273398, STAU1,
EXT2, ZNF25, SLC9B2, ATRNL1, MTRES1, TRAPPC13, RNF169, VPS54, ZNF644, TFG, MED13L, PPP1CB, NBEA, UGP2, GNPTG, PPME1, CAMK2G, ETF1, SMG5, ATXN7, STK38, SLC9A6, NUP88, RAB14, MSI2,
SSTR1, QRICH1, SMARCA2, RTCB, CPEB4, INPP5J, PPP4R3A, CASP4, POGZ, HSPA9, LARP4B, SLC5A3, SRSF7, ESYT1, ATP1B2, HSPA8, ENSG00000289027, CEMIP, DHX32, RALGAPB, AMER1, KLHL9, PHLPP1, KCNMA1, EPC2,
OXSR1, SLC1A3, UBR3, ECD, ENSG00000290315, SOS1, VPS13A, PAWR, RPRD1A, PDZD2, TSPAN8, MLEC, PHLPP2, LAMB1, RP9, RNF113A, PIAS1, EWSR1, PDS5A, SOCS5, SRSF3, KCNT2, SLC31A1, AGBL4, SAMD8,
IPO8

Targets supported by HITS-CLIP, PAR-CLIP (22):
BTAF1 CDC5L CLTC COPS2 EIF4G1 FKBP4 FNDC3B GSK3B KRIT1 LARP4 LSM3 MED13 MRFAP1 PHF12 RBBP7 SLC26A2 TBL1XR1 TRA2B USP34 WASL ZC3H15 ZCCHC3

Targets supported by Luciferase Reporter Assay (1):
NTRK3

Targets supported by PAR-CLIP (224):
AAR2, ADAM19, ADAMTSL1, ADAR, ADNP, AFF4, AGO2, ANKRA2, ANKRD52, ARHGEF12, ARID1A, ASH1L, ATF7IP, ATXN1L, AZIN1, B4GALT1, BASP1, BAZ1A, BCL11A, BCL2L2, BCLAF1, BLCAP, BLTP2, BMAL2, BMPR2,
BRD10, C21orf91, C5orf24, CANX, CASC3, CBFB, CCNA2, CCNB1, CCND3, CCNT2, CD47, CFL2, CHCHD3, CLSTN1, COASY, CREB1, CREB3L2, CSNK1G1, CSNK2A1, CTNNA1, CTNNB1, DCBLD2, DDB1, DDX6, DESI2,
DNAJC6, DSG2, DTL, E2F7, EFEMP1, EIF3A, EIF3E, EPHX1, EXOC8, FAM120A, FAM53B, FLII, FNDC3A, FOXP2, FUS, G3BP1, G3BP2, GCLM, GLS, GLYR1, GNE, H2BC11, HDGF, HMGXB3, HNRNPAB,
HNRNPH3, HNRNPK, HSP90AA1, HSPG2, IDE, ILF3, IRAK1, IWS1, JARID2, KCTD3, KDM4C, KDM7A, KIF3A, KLHL15, KLHL28, KMT2C, KMT5A, KRCC1, LARP1, LIN54, LRP3, LRPPRC, LRRC59, LRRC8D, MANBA,
MARCHF9, MASTL, MAZ, MED7, MEX3C, MLLT1, MLLT10, MOB1B, MRPS16, MT-CO1, MT-ND3, MYL9, NCAM1, NDEL1, NIN, NKIRAS2, NR2C2, NR4A3, NUCKS1, NUFIP2, NUP54, OAS1, OTUD7B, OXA1L, PABPC4,
PABPN1, PANK4, PDXDC1, PDZD8, PHF19, PI4KB, PKM, PLAU, PNISR, POLA1, POLE3, POU2F1, PPM1G, PPP2CA, PRMT6, PROSER1, PRRC2C, PSMB5, PSMD6, PTBP3, PTPN1, PTPRF, PURA, RAP2A, RAPGEF6,
RBM39, RBSN, RC3H1, RFX7, RGL1, RGP1, RILPL2, RMND5A, RNF103, RNF111, RNF139, RNF38, RPRD1B, RPRD2, RPS23, RPS6KC1, RUNX3, SCD, SCRN1, SEC14L1, SEC24D, SELENOI, SEPTIN2, SETX, SF3B1,
SHISA2, SHKBP1, SLC47A2, SMAD2, SMAP2, SNRPB, SNX6, SP8, SRRM2, STARD3NL, STK35, SUPT5H, SZRD1, TAOK1, TEX2, TGS1, THUMPD2, TMBIM6, TMED10, TMEM158, TMX3, TNIK, TNRC6A, TOB2, TTYH2,
TXN2, U2AF2, UBA2, UBE3A, UHMK1, USP33, USP47, VPS35, WDR83OS, WEE1, WLS, XRCC6, YOD1, YWHAE, ZBTB20, ZBTB43, ZC3H12C, ZFP36, ZFP36L1, ZNF254, ZNF267, ZNF518A, ZNF664, ZSWIM6

Targets supported by PAR-CLIP, qCLASH (1):
CD2AP

Targets supported by qCLASH (1):
TMEM18

microRNA: hsa-miR-625-3p
